Organism: Mus musculus
Source: miEAA, GO Annotations indirect mature

microRNAs (8):
mmu-miR-15a-5p, mmu-miR-362-5p, mmu-miR-3070-3p, mmu-miR-124-3p, mmu-miR-34b-5p, mmu-miR-223-3p, mmu-miR-24-3p, mmu-miR-3070-2-3p

microRNA set: microtubule bundle (GO:0097427)
